Compounds and their targets, Probes & Drugs
Organism: Homo sapiens

SR 142948: NTSR1 (antagonist; biochemical pActivity 8.9; cellular pActivity 8.5); NTS (biochemical pActivity 9.55); NTSR2 (cellular pActivity 7.13)
PD232784: NTSR1 (biochemical pActivity 4.92)
ML301: NTSR1 (biochemical pActivity 5.0; cellular pActivity 5.7)
TC NTR1 17: NTSR1 (biochemical pActivity 5.48; cellular pActivity 6.64); OPRM1 (biochemical pActivity 5.47); OPRD1 (biochemical pActivity 5.28)
DEMOTENSIN 4: NTSR1 (biochemical pActivity 8.54; cellular pActivity 9.18)
JMV438: NTSR1 (biochemical pActivity 9.79; cellular pActivity 8.57); NTSR2 (biochemical pActivity 9.18; cellular pActivity 8.21)
CHEMBL1766944: NTSR1 (cellular pActivity 4.1); NTSR2 (cellular pActivity 7.12)
ML301 Analog: NTSR1 (cellular pActivity 4.18)
ML314 Analog: NTSR1 (cellular pActivity 4.7)
ML301 Analog: NTSR1 (cellular pActivity 5.03)
ML314 Analog: NTSR1 (cellular pActivity 5.1)
ML301 Analog: NTSR1 (cellular pActivity 5.64)
H-Arg-Arg-Pro-Tyr-Ile-N-Me-Leu-OH: NTSR1 (cellular pActivity 6.72)
H-Arg-Arg-Pro-Tyr-N-Me-Ile-Leu-OH: NTSR1 (cellular pActivity 6.8)
SBI-553: NTSR1 (cellular pActivity 6.85); OPRD1
SBI-810: NTSR1 (cellular pActivity 7.01)
H-Arg-Arg-Pro-Tyr-Ile-Aac-OH: NTSR1 (cellular pActivity 8.62)
DEMOTENSIN 3: NTSR1 (cellular pActivity 9.0)
H-Arg-N-Me-Arg-Pro-Tyr-Ile-Leu-OH: NTSR1 (cellular pActivity 9.29)
DEMOTENSIN 2: NTSR1 (cellular pActivity 9.57)
Demotensin 1: NTSR1 (cellular pActivity 9.67)
PD234733: NTSR1 (covalent; biochemical pActivity 7.43); NTSR2 (biochemical pActivity 7.26)
PD234692: NTSR1 (covalent; biochemical pActivity 7.78); NTSR2 (biochemical pActivity 8.28)
PD234737: NTSR1 (covalent; biochemical pActivity 7.96); NTSR2 (biochemical pActivity 8.38)
Neurotensin(8-13): NTSR1 (covalent; biochemical pActivity 9.32; cellular pActivity 9.17); NTSR2 (biochemical pActivity 9.06; cellular pActivity 8.83)
JMV458: NTSR2 (agonist; biochemical pActivity 8.7); NTSR1 (agonist; biochemical pActivity 8.8)
xenin: NTSR2 (agonist; biochemical pActivity 8.75)
levocabastine: NTSR2 (biochemical pActivity 7.77)
PD234735: NTSR2 (biochemical pActivity 7.77); NTSR1 (covalent; biochemical pActivity 8.05)
NTRC 824: NTSR2 (cellular pActivity 7.06)
NTRC-739: NTSR2 (cellular pActivity 7.92)
levocabastine: NTSR2 (partial antagonist, agonist, partial agonist; biochemical pActivity 6.8; cellular pActivity 7.52); HRH1 (antagonist; drug target)
PD136126: NUAK1 (biochemical pActivity 7.48); EGFR (covalent; biochemical pActivity 6.37)
UCB9386: NUAK1 (inhibitor; biochemical pActivity 9.1; cellular pActivity 9.5)
HTH-02-006: NUAK2 (inhibitor; biochemical pActivity 6.9); NUAK1 (inhibitor; biochemical pActivity 8.1)
KML110: NUCB1 (antagonist; biochemical pActivity 5.02)
MJN228: NUCB1 (antagonist; biochemical pActivity 5.48)
PD243312: NUDT1 (biochemical pActivity 4.02)
CL-087: NUDT1 (biochemical pActivity 5.55); TLR7 (biochemical pActivity 6.44; cellular pActivity 6.4)
PD144773: NUDT1 (biochemical pActivity 5.89; cellular pActivity 5.96)
